Organism: Rattus norvegicus
Source: Alliance of Genome Resources disease annotations
Evidence codes: IEA electronic annotation

Associated genes (1):
- Masp1 (MBL associated serine protease 1): implicated via orthology, IEA based on MASP1 (Hsa)

Disease: 3MC syndrome 1
A 3MC syndrome that has material basis in autosomal recessive inheritance of homozygous mutation in the mannan binding lectin serine peptidase 1 gene (MASP1) on chromosome 3q27.
Identifier: DOID:0060575
Synonyms: 3MC1; craniosynostosis with lid anomalies; MASP1-RELATED CONDITION; MASP1-RELATED DISORDERS; Michels syndrome; oculopalatoskeletal syndrome
Parent terms: is a 3MC syndrome; is a craniosynostosis; is a Eye Abnormalities
